# actin-based cell projection

Organism: Caenorhabditis elegans
Source: Gene Ontology annotations
Aspect: cellular component
Evidence codes: IBA biological aspect of ancestor

A cell projection supported by an assembly of actin filaments, and which lacks microtubules.

Genes annotated directly (2):
- abi-1 (SH3 domain-containing protein): is active in, IBA
- hum-4 (Myosin motor domain-containing protein): is active in, IBA

Further genes annotated to more specific terms (14):
nab-1, nfm-1, rin-1, F54F2.7, pxl-1, arl-13, gcy-8, hum-5, hum-1, nrfl-1, prmn-1, act-5, erm-1, gcy-18

Identifier: GO:0098858
Parent terms: is a plasma membrane bounded cell projection; part of actin cytoskeleton
Child terms with annotated genes: podosome (1); microvillus (9); filopodium (5); actin filament bundle of actin-based cell projection (1)
